GO term: asparagine transmembrane import into vacuole
Species: Nakaseomyces glabratus CBS 138
Database: Gene Ontology annotations
Description: The directed movement of asparagine into the vacuole across the vacuolar membrane.
Identifier: GO:1990591
Parent terms: is a amino acid transmembrane import into vacuole; is a asparagine transmembrane transport
Aspect: biological process
Evidence codes: IEA electronic annotation

Genes annotated directly (1):
- CAGL0J01375g: acts upstream of or within, IEA
